Organism: Mus musculus
Source: miEAA, NPInter mature

microRNAs (32):
mmu-miR-1197-3p, mmu-miR-125a-3p, mmu-miR-125b-2-3p, mmu-miR-127-3p, mmu-miR-139-3p, mmu-miR-181a-5p, mmu-miR-181b-5p, mmu-miR-181c-5p, mmu-miR-181d-5p, mmu-miR-183-3p, mmu-miR-191-3p, mmu-miR-1952, mmu-miR-19a-3p, mmu-miR-200b-3p, mmu-miR-200c-3p, mmu-miR-22-3p, mmu-miR-23a-3p, mmu-miR-23b-3p, mmu-miR-33-3p, mmu-miR-3470a, mmu-miR-351-5p, mmu-miR-409-3p, mmu-miR-429-3p, mmu-miR-486a-5p, mmu-miR-509-3p,
mmu-miR-543-3p, mmu-miR-582-3p, mmu-miR-6240, mmu-miR-653-5p, mmu-miR-666-3p, mmu-miR-693-3p, mmu-miR-880-3p

microRNA set: Hmgb2
